Organism: Xenopus laevis
Source: Gene Ontology annotations
Aspect: biological process
Evidence codes: IDA direct assay; IEA electronic annotation; IMP mutant phenotype; ISA sequence alignment; ISS sequence or structural similarity

Genes annotated directly (5):
- pak3.L (p21 protein (Cdc42/Rac)-activated kinase 3 L homeolog): acts upstream of or within, IDA PMID:12456650; IDA PMID:24095902
- irx3.L (iroquois homeobox 3 L homeolog): acts upstream of or within, IMP PMID:12385755; ISA PMID:10457021
- irx1.L (iroquois homeobox 1 L homeolog): acts upstream of or within, IMP PMID:12385755
- mturn.S (maturin, neural progenitor differentiation regulator homolog (Xenopus) S homeolog): acts upstream of or within, IDA PMID:24095902
- irx2.L (iroquois homeobox 2 L homeolog): acts upstream of or within, IMP PMID:12385755

Genes annotated directly: acts upstream of or within, ISS (6):
- ascl1.L (achaete-scute family bHLH transcription factor 1 L homeolog)
- rest.S (RE1 silencing transcription factor S homeolog)
- rest.L (RE1 silencing transcription factor L homeolog)
- tcf3.L (transcription factor 3 L homeolog)
- impact.L (impact RWD domain protein L homeolog)
- tcf12.L (transcription factor 12 (HTF4, helix-loop-helix transcription factors 4) L homeolog)

Genes annotated directly: acts upstream of or within, IEA (6):
brinp1.L, brinp2.S, brinp2.L, brinp3.L, brinp1.S, brinp3.S

GO term: positive regulation of neuron differentiation
Any process that activates or increases the frequency, rate or extent of neuron differentiation.
Identifier: GO:0045666
Synonyms: up regulation of neuron differentiation; up-regulation of neuron differentiation; upregulation of neuron differentiation
Parent terms: is a positive regulation of cell differentiation; is a regulation of neuron differentiation
Regulates: positively regulates neuron differentiation
